Organism: Drosophila melanogaster
Source: Gene Ontology annotations
Aspect: biological process
Evidence codes: IGI genetic interaction; IMP mutant phenotype

Genes annotated directly (11):
- nudE (nudE): involved in, IGI with dar1 PMID:26490864
- spas (spastin): involved in, IMP PMID:21368042
- nudC (nudC): involved in, IGI with dar1 PMID:26490864
- GM130 (Golgi matrix protein 130 kD): involved in, IMP PMID:24835455
- Rab1 (Rab1): involved in, IMP PMID:17719548
- kat-60L1 (katanin p60-like 1): involved in, IMP PMID:22915107
- G9a (G9a): acts upstream of, IMP PMID:21245904
- dar1 (dendritic arbor reduction 1): involved in, IMP PMID:17719548; IMP PMID:21368042; IMP PMID:26490864
- Sec23 (Secretory 23): involved in, IMP PMID:17719548
- lva (lava lamp): involved in, IMP PMID:17719548
- Sar1 (Secretion-associated Ras-related 1): involved in, IMP PMID:17719548

GO term: positive regulation of dendrite morphogenesis
Any process that activates or increases the frequency, rate or extent of dendrite morphogenesis.
Identifier: GO:0050775
Synonyms: up regulation of dendrite morphogenesis; up-regulation of dendrite morphogenesis; upregulation of dendrite morphogenesis
Parent terms: is a positive regulation of cell morphogenesis; is a positive regulation of cell projection organization; is a regulation of dendrite morphogenesis; is a positive regulation of neurogenesis
Regulates: positively regulates dendrite morphogenesis
